Organism: Rattus norvegicus
Source: Rat Genome Database disease ontology annotations
Evidence codes: ISO sequence orthology

Genes annotated directly (1):
- Flcn (folliculin): ISO from CTD PMID:12204536

Disease: renal oncocytoma
Benign oxyphilic adenomas which occur in the kidney. They consist mostly of abnormal epithelial cells that are larger than renal carcinoma cells. [MESH]
Identifier: DOID:6245
Synonyms: kidney oncocytoma; oncocytoma of kidney; renal epithelial oncocytic tumor
Parent terms: is a kidney benign neoplasm; is a oxyphilic adenoma
